Organism: Homo sapiens
Source: Harmonizome dataset MiRTarBase microRNA Targets
Set type: microRNA
Association: target gene-microRNA associations from low-throughput or high-throughput microRNA targeting studies
Measurement: association by data aggregation

Genes (37):
PPARA, TFDP2, UBAP1, ELAVL4, VAC14, PTEN, RIN2, RASSF2, ZEB2, SEPTIN7, TGFB2, HOXB5, MAPK9, CLOCK, SFPQ, KLF5, ACVR2B, ERBIN, TRAPPC2B, NR0B2, PTPRD, ZEB1, KLF11, SHC1, DLX5,
E2F3, ELMO2, MAPK14, YWHAG, KLHL20, TCF7L1, WDR37, STK3, BAP1, BRD3, ZFPM2, EIF4E

Set: hsa-miR-141-3p
Link: http://mirtarbase.mbc.nctu.edu.tw/php/detail.php?mirtid=MIRT006424
